Kinase: GRK4 (G protein-coupled receptor kinase 4)
Species: Homo sapiens
Database: KEA3, Cheng.PPI library
Content: binding partners compiled by Cheng and colleagues

Interacting proteins (5):
- BDKRB2 (bradykinin receptor B2)
- CALM1 (calmodulin 1)
- FSHR (follicle stimulating hormone receptor)
- IKBKG (inhibitor of nuclear factor kappa B kinase regulatory subunit gamma)
- NEDD4 (NEDD4 E3 ubiquitin protein ligase)
